Organism: Homo sapiens
Source: Harmonizome dataset GeneRIF Biological Term Annotations
Set type: biological term
Association: gene-biological term associations from literature-supported statements describing functions of genes
Measurement: association by literature curation

Genes (36):
ADAMTS4, ADIPOQ, ANGPT2, APOA1, APOC3, BDNF, C1QTNF3, CCL2, CCL3, CCL5, CHIT1, CMA1, CPB2, CRP, CX3CL1, CX3CR1, CXCL16, FCGR2A, GRN, ICAM1, IFNG, IL10, IL6, ITGA2, ITLN1,
MIR1-1, MMP9, MPO, PON1, PTX3, SAA1, SERPINE1, SOD2, TNNI3, VCAM1, VEGFA

Gene list: pectoris
